# Aland Island eye disease

Organism: Caenorhabditis elegans
Source: Alliance of Genome Resources disease annotations
Evidence codes: IEA electronic annotation

An eye disease characterized by fundus hypopigmentation, decreased visual acuity, nystagmus, astigmatism, myopia and defective darkness adaptation and has material basis in mutation in the CACNA1F gene.

Associated genes (1):
- egl-19 (Voltage-dependent L-type calcium channel subunit alpha): implicated via orthology, IEA based on CACNA1F (Hsa)

Identifier: DOID:0050630
Synonyms: AIED; Forsius-Eriksson syndrome; Forsius-Eriksson type ocular albinism; ocular albinism, type II
Parent terms: is a X-linked recessive disease; is a retinal disease; is a Albinism
